SNX3 (Homo sapiens): relations recorded in curated interaction databases

SNX3 interacts with ABL1 (IntAct) [PMID 17474147]; ACE2 (BioGRID) [PMID 34709727]; AHCYL1 (BioGRID) [PMID 22939629]; AKR1A1 (BioGRID) [PMID 26344197, 35831314]; AKR1C2 (BioGRID) [PMID 26344197]; ANKFY1 (BioGRID) [PMID 34079125]; ANO3 (IntAct/BioGRID) [PMID 26496610]; APEX1 (BIND) [PMID 15674341]; ARF3 (BioGRID) [PMID 35844135]; ARF6 (BioGRID) [PMID 34079125]; ARL14 (BioGRID) [PMID 35844135]; ARL15 (BioGRID) [PMID 35844135]; ARL4D (BioGRID) [PMID 33961781]; ARL6IP1 (IntAct/BioGRID) [PMID 25416956]; ARL6IP6 (IntAct/BioGRID) [PMID 26186194, 28514442]; ATF2 (BIND) [PMID 15546613]; ATG16L1 (BioGRID) [PMID 37689310]; ATG5 (IntAct) [PMID 17353931]; ATG9A (BioGRID) [PMID 34369648]; AURKA (BioGRID) [PMID 32989298]; B3GAT1 (BioGRID) [PMID 34079125]; BARD1 (BioGRID) [PMID 22990118]; BET1 (IntAct/BioGRID) [PMID 29568061]; BLZF1 (BioGRID) [PMID 33961781]; BMI1 (IntAct) [PMID 34316702].
SNX3 interacts with BRCA1 (BioGRID) [PMID 22990118]; BSG (BioGRID) [PMID 34709727]; CAPG (BioGRID) [PMID 26344197]; CAV1 (BioGRID) [PMID 34079125]; CAV3 (IntAct/BioGRID) [PMID 28514442, 33961781]; CENPM (BioGRID) [PMID 33961781]; CFTR (IntAct) [PMID 36012204]; CIAO2A (BioGRID) [PMID 33961781]; CLASRP (BioGRID) [PMID 33961781]; CRIP1 (BioGRID) [PMID 26344197]; CRK (IntAct) [PMID 17474147]; CTNNB1 (BIND) [PMID 15735679]; CTPS1 (IntAct/BioGRID) [PMID 26496610]; CTPS2 (IntAct/BioGRID) [PMID 26496610]; CYP1A1 (IntAct/BioGRID) [PMID 26186194, 28514442, 33961781]; DAZAP1 (BioGRID) [PMID 26344197]; DCTN1 (BioGRID) [PMID 35831314]; DDX5 (BIND) [PMID 15660129]; DDX55 (BioGRID) [PMID 33961781]; DERL2 (BioGRID) [PMID 33961781]; DHH (BioGRID) [PMID 33961781]; DPP4 (BioGRID) [PMID 34709727]; DYNLL1 (BioGRID) [PMID 26344197]; E2F1 (BIND) [PMID 11799066, 11799067, 12808131]; E2F4 (BIND) [PMID 11799066, 11799067, 15525513, 15782160].
SNX3 interacts with EEF1AKMT3 (BioGRID) [PMID 33961781]; EGFR (IntAct/BioGRID) [PMID 35384245]; EIF4A3 (BioGRID) [PMID 33961781]; ELAVL1 (BioGRID) [PMID 19322201]; EP300 (BIND) [PMID 11314031]; EPB41 (IntAct) [PMID 17353931]; FCGRT (IntAct/BioGRID) [PMID 28514442]; FGB (IntAct/BioGRID) [PMID 28514442, 33961781]; FHIP1A (BioGRID) [PMID 34882091]; FHIP1B (IntAct/BioGRID) [PMID 34882091]; FLACC1 (BioGRID) [PMID 33961781]; FOXC1 (BioGRID) [PMID 34551306]; FYN (IntAct) [PMID 17474147]; GJB2 (IntAct/BioGRID) [PMID 26496610]; GLOD4 (BioGRID) [PMID 26344197]; GOT1 (BioGRID) [PMID 26344197]; GRB2 (IntAct) [PMID 17474147]; H4C1 (BIND) [PMID 15688035]; H4C11 (BIND) [PMID 15688035]; H4C12 (BIND) [PMID 15688035]; H4C13 (BIND) [PMID 15688035]; H4C14 (BIND) [PMID 15688035]; H4C15 (BIND) [PMID 15688035]; H4C16 (BIND) [PMID 15688035]; H4C2 (BIND) [PMID 15688035].
SNX3 interacts with H4C3 (BIND) [PMID 15688035]; H4C4 (BIND) [PMID 15688035]; H4C5 (BIND) [PMID 15688035]; H4C6 (BIND) [PMID 15688035]; H4C8 (BIND) [PMID 15688035]; H4C9 (BIND) [PMID 15688035]; HDAC1 (BIND) [PMID 15674334]; HEBP1 (BioGRID) [PMID 26344197]; HGS (BioGRID) [PMID 26344197]; HLA-B (IntAct) [PMID 17353931]; HNF4A (BIND) [PMID 14988562]; HRAS (IntAct/BioGRID) [PMID 30194290, 30639242]; HSD17B6 (IntAct/BioGRID) [PMID 26186194, 28514442]; IFITM1 (BioGRID) [PMID 34709727]; IFITM3 (BioGRID) [PMID 34709727]; IGBP1 (BioGRID) [PMID 22939629]; IKBKE (IntAct) [PMID 17353931]; ITGA4 (BioGRID) [PMID 22623428]; ITPRID2 (IntAct/BioGRID) [PMID 26496610]; JUN (BIND) [PMID 15546613]; KCNAB2 (IntAct/BioGRID) [PMID 26496610]; KCNE3 (BioGRID) [PMID 33961781]; KCNK3 (IntAct) [PMID 36012204]; KDM5A (BIND) [PMID 15949438]; KLK15 (BioGRID) [PMID 33961781].
SNX3 interacts with KRAS (IntAct/BioGRID) [PMID 30194290, 30639242]; LAMP1 (IntAct/BioGRID) [PMID 29568061, 34079125]; LAMP2 (BioGRID) [PMID 34079125]; LAMP3 (BioGRID) [PMID 34079125]; LAMTOR1 (BioGRID) [PMID 34079125]; LIG4 (BioGRID) [PMID 22990118]; LRRK2 (IntAct/BioGRID) [PMID 31046837]; MANSC1 (IntAct/BioGRID) [PMID 28514442, 33961781]; MARCHF1 (BioGRID) [PMID 33961781]; MARCKS (BioGRID) [PMID 34079125]; MAX (BIND) [PMID 12808131]; MBD5 (IntAct/BioGRID) [PMID 26186194, 28514442]; MCC (IntAct) [PMID 17353931]; MED1 (BIND) [PMID 15989967]; MED21 (BIND) [PMID 15989967]; MITF (BIND) [PMID 15716956]; MPDZ (IntAct/BioGRID) [PMID 26496610]; MRAP2 (IntAct/BioGRID) [PMID 28514442]; MRPL53 (BioGRID) [PMID 22939629]; MRPS5 (IntAct/BioGRID) [PMID 26496610]; MTAP (BioGRID) [PMID 26344197]; MYC (BIND) [PMID 12808131, 15856024]; NCK1 (IntAct) [PMID 17474147]; NDUFA2 (BioGRID) [PMID 22939629]; NDUFA7 (BioGRID) [PMID 22939629].
SNX3 interacts with NME2 (BioGRID) [PMID 26344197]; NPAS1 (BioGRID) [PMID 33961781]; NR2C2 (BioGRID) [PMID 30463901]; NRAS (IntAct) [PMID 30194290]; NTNG1 (BioGRID) [PMID 33961781]; ONECUT1 (BIND) [PMID 14988562]; OPTN (BioGRID) [PMID 31723608]; PAX3 (BIND) [PMID 15688035]; PAXIP1 (BioGRID) [PMID 22990118]; PCMT1 (BioGRID) [PMID 35831314]; PDE4DIP (IntAct) [PMID 21569246]; PIN1 (BioGRID) [PMID 26344197]; PIR (BioGRID) [PMID 26344197]; PITPNA (BioGRID) [PMID 35831314]; PLS3 (BioGRID) [PMID 22939629]; POLR1C (BioGRID) [PMID 35271311]; POLR2A (BIND) [PMID 15899964]; POLRMT (BIND) [PMID 16079853]; PPIA (BioGRID) [PMID 22939629]; PPIL3 (BioGRID) [PMID 26344197, 33961781]; PPM1G (BioGRID) [PMID 22939629]; PPP4R3A (BioGRID) [PMID 26344197]; PRKN (BioGRID) [PMID 35987950]; PSMB1 (BioGRID) [PMID 22939629]; PTBP3 (IntAct) [PMID 22575643].
SNX3 interacts with PTER (BioGRID) [PMID 33961781]; RAB11A (BioGRID) [PMID 37232246]; RAB25 (BioGRID) [PMID 37232246]; RAB2A (BioGRID) [PMID 34079125]; RAB4A (BioGRID) [PMID 34079125, 37232246]; RAB5A (BioGRID) [PMID 34079125]; RAB5C (BioGRID) [PMID 34079125]; RAB7A (BioGRID) [PMID 24344282, 34432599, 35271311, 35831314]; RAB9A (IntAct/BioGRID) [PMID 29568061, 34079125]; RB1 (BIND) [PMID 15716956, 15949438]; RBL2 (BIND) [PMID 15525513, 15949438]; RBM12 (BioGRID) [PMID 26344197]; RBMS1 (BioGRID) [PMID 22939629]; RFXANK (BioGRID) [PMID 33961781]; RHOBTB1 (BIND) [PMID 15949438]; RHOC (BioGRID) [PMID 31871319]; RHOJ (BioGRID) [PMID 31871319]; RHOQ (BioGRID) [PMID 31871319]; RHOU (BioGRID) [PMID 31871319]; RNF149 (BioGRID) [PMID 33961781]; RNF166 (BioGRID) [PMID 33961781]; RPRM (IntAct/BioGRID) [PMID 32296183]; SBDS (BioGRID) [PMID 22939629]; SCNM1 (IntAct/BioGRID) [PMID 26186194, 28514442, 33961781]; SCNN1A (BioGRID/HPRD) [PMID 18632802].
SNX3 interacts with SEC23A (BioGRID) [PMID 22939629]; SERPINB5 (IntAct/BioGRID) [PMID 28514442]; SETD3 (IntAct/BioGRID) [PMID 26186194, 28514442]; SIAH1 (BioGRID) [PMID 33961781]; SIRT3 (BioGRID) [PMID 33961781]; SIRT4 (IntAct/BioGRID) [PMID 26186194, 28514442]; SLC1A1 (IntAct/BioGRID) [PMID 28514442, 33961781]; SMARCA4 (BIND) [PMID 15780937]; SMC1A (IntAct/BioGRID) [PMID 26496610]; SNRNP27 (IntAct/BioGRID) [PMID 28514442, 33961781]; SNX1 (BioGRID) [PMID 35831314]; SNX12 (BioGRID) [PMID 33961781]; SNX2 (BioGRID) [PMID 35831314]; SNX5 (BioGRID) [PMID 35831314]; SNX6 (BioGRID) [PMID 35831314]; SP1 (BIND) [PMID 11314031, 15674334]; SP3 (BIND) [PMID 11314031]; SPRY2 (IntAct/BioGRID) [PMID 26186194, 28514442]; SRC (IntAct) [PMID 17474147]; SRPRB (BioGRID) [PMID 22939629]; SSBP1 (BioGRID) [PMID 22939629]; STAT5B (BioGRID) [PMID 33961781]; STX11 (IntAct/HPRD) [PMID 16169070]; STX17 (BioGRID) [PMID 33961781]; STX7 (BioGRID) [PMID 22939629, 34079125].
SNX3 interacts with SUGP1 (BioGRID) [PMID 22939629]; SWSAP1 (IntAct) [PMID 31665741]; TAF1 (BIND) [PMID 12808131, 15899964]; TAF4B (BIND) [PMID 15601843]; TAGLN (BioGRID) [PMID 26344197]; TAGLN2 (BioGRID) [PMID 26344197]; TAGLN3 (BioGRID) [PMID 26344197]; TAS2R41 (IntAct/BioGRID) [PMID 26186194, 28514442, 33961781]; TBC1D5 (BioGRID) [PMID 35831314]; TFG (IntAct/BioGRID) [PMID 26496610]; TFRC (BioGRID) [PMID 34709727]; TGOLN2 (IntAct/BioGRID) [PMID 29568061]; TIPARP (BioGRID) [PMID 35439318]; TKT (BioGRID) [PMID 35831314]; TMEM17 (IntAct/BioGRID) [PMID 26638075]; TMEM183A (BioGRID) [PMID 33961781]; TMPRSS11B (BioGRID) [PMID 34709727]; TP53 (BIND) [PMID 15660129, 15674334, 15856012, 15989967, 16009130]; TP63 (BIND) [PMID 15856012]; TP73 (BIND) [PMID 15856012, 15893728]; TRIM67 (BioGRID) [PMID 36215168]; TRIP6 (BioGRID) [PMID 26344197]; TSC22D2 (BioGRID) [PMID 27337956]; UBE2L3 (BioGRID) [PMID 26344197]; UBQLN2 (BioGRID) [PMID 33277362].
SNX3 interacts with UBXN6 (BioGRID) [PMID 33961781]; UMODL1 (BioGRID) [PMID 33961781]; USP10 (BioGRID/HPRD) [PMID 18632802]; USP32 (BioGRID) [PMID 33961781]; USP47 (IntAct/BioGRID) [PMID 28514442]; VCAM1 (IntAct/BioGRID) [PMID 19738201, 22623428]; VCP (BioGRID) [PMID 23383273]; VHL (IntAct) [PMID 17353931]; VPS26A (BioGRID) [PMID 33961781, 35831314]; VPS26B (BioGRID) [PMID 33961781]; VPS29 (BioGRID) [PMID 35271311, 35831314]; VPS35 (BioGRID) [PMID 22673115, 24344282, 33961781, 35271311]; WIF1 (BioGRID) [PMID 33961781]; XPA (BioGRID) [PMID 33961781]; YWHAG (IntAct/BioGRID) [PMID 36931259]; ZBTB17 (BIND) [PMID 15856024, 16142238]; ZC3H11A (BioGRID) [PMID 22939629]; ZC3H6 (BioGRID) [PMID 35831314]; ZRANB1 (BioGRID) [PMID 35944360].